Organism: Rattus norvegicus
Source: Rat Genome Database disease ontology annotations
Evidence codes: ISO sequence orthology

Genes annotated directly (1):
- Top3a (DNA topoisomerase III alpha): ISO from OMIM; ISO from ClinVar PMID:25741868

Disease: Microcephaly, Growth Restriction, and Increased Sister Chromatid Exchange 2
An autosomal recessive disorder characterized by intrauterine growth restriction, poor postnatal growth with short stature and microcephaly, and increased sister chromatid exchange on cell studies.
Identifier: DOID:9009217
Synonyms: MGRISCE2
Parent terms: is a Microcephaly, Growth Restriction, and Increased Sister Chromatid Exchange
